# long-chain fatty acid import into cell

Organism: Saccharomyces cerevisiae S288C
Source: Gene Ontology annotations
Aspect: biological process
Evidence codes: IBA biological aspect of ancestor; IGI genetic interaction; IMP mutant phenotype

The directed movement of a long-chain fatty acid from outside of a cell into a cell. This may occur via transport across the plasma membrane or via endocytosis. A long-chain fatty acid has an aliphatic tail containing 13 to 22 carbons.

Genes annotated directly (3):
- FAA1 (long-chain fatty acid-CoA ligase FAA1): involved in, IGI with FAT1 PMID:12601005; IGI with FAT1, FAA4 PMID:12601005; IGI with FAA4 PMID:12601005; IMP PMID:12601005; 2 more
- FAA4 (long-chain fatty acid-CoA ligase FAA4): involved in, IGI with FAT1, FAA1 PMID:12601005; IGI with FAA1 PMID:12601005; IGI with FAA1 (has input hexadecanoic acid) PMID:27136724
- FAT1 (long-chain fatty acid transporter FAT1): involved in, IMP PMID:10880966; IGI with FAA4, FAA1 PMID:12601005; IGI with FAA1 PMID:12601005; IMP PMID:12601005; 1 more

Identifier: GO:0044539
Synonyms: long-chain fatty acid uptake
Parent terms: is a long-chain fatty acid transport; is a import into cell; is a lipid import into cell
